Organism: Homo sapiens
Source: miEAA, miRPathDB GO Biological process mature

microRNAs (7):
hsa-miR-133b hsa-miR-138-5p hsa-miR-199a-5p hsa-miR-21-5p hsa-miR-487b-3p hsa-miR-490-5p hsa-miR-493-3p

microRNA set: positive regulation of JNK cascade
